Compound: SOMATOSTATIN
Organism: Homo sapiens
Source: DSigDB
Evidence: ChEMBL activity

Targets (1):
- SSTR3 (somatostatin receptor 3)
